PPP2R1A (Homo sapiens): relations recorded in MSigDB transcription factor motif sets

PPP2R1A has its expression controlled by E2F1; E4F1; PAX3; SF1.